Disease: autosomal recessive cutis laxa type IIB
Species: Drosophila melanogaster
Database: Alliance of Genome Resources disease annotations
Description: A cutis laxa characterized by progeroid features that has material basis in homozygous or compound heterozygous mutation in the PYCR1 gene on chromosome 17q25.3.
Identifier: DOID:0070137
Synonyms: ARCL2B; ARCL2, progeroid type; autosomal recessive cutis laxa type 2B; cutis laxa with progeroid features
Parent terms: is a autosomal recessive cutis laxa type II classic type
Evidence codes: IEA electronic annotation

Associated genes (1):
- P5cr-2 (Pyrroline-5-carboxylate reductase-like 2): implicated via orthology, IEA based on PYCR1 (Hsa), pycr1a (Dre)
